# CHD7 (chromodomain helicase DNA binding protein 7) (part 3 of 3)

Organism: Homo sapiens
Source: TFLink, small- and large-scale evidence

Targets, continued:
CEP43 ZNF10 GXYLT2 XPA RPS12 POMP POTEF PAFAH1B2 AAGAB ATL3 NAT14 HCN1 BCL2 BDNF WDR81 IBSP ITIH1 EMP1 DBT JAKMIP2 DHDDS SERINC5 RASL11B DDX25 TMED1
XPNPEP3 ROR1 GPR173 MITF C19orf25 SORBS2 ANO2 MC4R CFAP210 NBAS NPL SPPL2A PIK3CA BTK THAP10 SLC25A20 ZBTB37 ILDR2 TRIM23 POLA1 SEL1L2 RAB11A BNIP2 INHBA ERO1A
NHS GTPBP4 KCP RFX3 MAP4K4 ARHGEF3 METRN MGAT3 ASAP2 PRKACA ANKEF1 RGSL1 SULT1C4 CA11 SNPH SIX1 ZBTB45 VRK2 RMI2 TMED4 EN2 STARD7 GIN1 RNASEH1 SDR16C5
IDUA ZNF391 GADD45B MRPL38 RIPPLY2 ATP13A3 SIN3A ADAT2 SMARCAD1 SLC2A12 CDC14A WARS2 TMEM198 VPS26C SLC46A3 FPGS IGSF21 CES3 BMP4 WLS LBX1 STXBP4 NTMT1 ZFP69B SKAP1
XRCC5 TM7SF2 EPAS1 VPS37B KCNA6 NUP153 CTAGE1 CMTM7 PCM1 HAUS7 RCN1 EXOSC7 C5orf22 CCDC192 HTR2B ZIC4 LRRCC1 CISH EIF5 LMAN1L TAFA2 HSDL2 RCE1 MMRN1 AAMDC
TUSC1 DLGAP3 RSRP1 P2RX2 UTS2B ZNF18 PLAUR STX1B RBM4B BAZ2A TG OTUD6B BCL2L2 TMEM54 RSPO3 HOXB7 PHF1 NUBPL CCNJ DPYSL4 AURKA ECPAS KLHDC9 MUC1 PLAU
IGKV3-20 ZBTB26 TMEM47 SMIM8 GFOD1 MRTFA S100A13 SEC11C BIN1 EVC DMRT1 FHIP1A ELOVL4 TP53I13 DLGAP5 IMPDH1 TANC1 COPS7B RARG SLC27A4 APOBEC3B DNER NR2F2 CT62 OLFML2B
MEIS1 CCT3 ZNF185 PACRGL NUF2 PURG PRTFDC1 VEZT QNG1 SPIN4 ELAC1 FOXP2 GTF3C1 FAM181B TAF6L MRPL42 XPR1 TZMP1 LYSET POU6F1 NCDN LGALS12 UBA7 RNF130 SLC25A23
GON4L FBXW11 SIKE1 SCPEP1 MICALL2 MGST1 DDX6 RFPL2 NFE2L1 PAN3 HPSE BEND6 CRX SNX24 TPD52L2 OIP5 FDFT1 RTCA FAM174C SERPINB10 SEL1L C8orf58 RNF216 ELMOD3 SEC23A
SH3GL1 LRRC41 ZFAND5 SLC19A3 TNFRSF1A KDM8 SH3RF2 HYOU1 PSMC4 CD58 SMC1B FNDC11 MCFD2 BHLHE41 C19orf33 DYRK2 PLCB4 SURF6 TTC9C CLTA FYRD1 RPL36 AGA AHCY KMT5C
PAK3 NAMPT RNF157 MMRN2 SPDYA ENOX2 TIAM1 CRYBG2 UNC5A CCNL2 MRPL30 GAB1 LRP2BP MRPS28 ZC3H15 SFSWAP SHANK1 RAP1GDS1 EME1 LIPT2 CHORDC1 PROCR SMARCE1 ARHGEF39 NELL2
GPR55 ATP6V1B1 SRGAP2B C5orf63 KDM2B MAPKBP1 XPC KIF21A L1TD1 AKIRIN1 TEX48 ADAM23 DDIAS ANKRD60 PRCD HTATSF1 CIC KCNJ5 UCHL3 TM9SF2 MAT2A TUNAR CDYL2 ANKRD28 SLC25A40
PLCZ1 GREM2 DDX50 TMEM214 RPS6KA1 PHACTR2 NCS1 NPB TLR5 RAB3IL1 IQCH PLEKHG3 SQLE MYO7A NDUFC1 KRTAP3-1 SERHL2 PLAGL1 SLC67A1 TXNDC9 BSN SORT1 RFESD DPYD TMT1A
ECT2 CMTR1 H2BC4 MAP3K4 HPD ZNF574 PELI1 TRBV12-4 TTLL6 CAMK2N1 ACTN2 DLG2 SIN3B UBXN4 DMXL1 CDH7 TEAD3 QRFPR KLHDC8B TMEM256 HABP2 CIB2 ZDHHC20 CDC25A GPRC5B
DIMT1 ETFA WRNIP1 SPEF1 SNCB ALDH3A1 SLC6A6 PDE8A ARPC4-TTLL3 TET3 DEDD ZNF213 HES1 AGBL5 GGN SLC8B1 FGF7 ROBO2 BRMS1 SHOC2 PEX11G CLDN16 MBTPS1 USP1 JADE3
TALDO1 PDLIM7 ATP5PF MTSS2 TTC33 FANCC CCDC136 PTPRG NANOG ELP1 SMAD1 KDM5B SEMA4G POLD1 CACHD1 SH3RF1 ARID1B PTGR1 DST MRPL57 TTC31 MUSK TIAL1 CTSA H2AC18
ATF1 SLC6A1 PSD PDLIM3 ANKDD1A RPL18 HAVCR2 USP22 SH3BP2 EIF2B4 ATP2C1 GTF2I PARM1 DISP3 EIF4ENIF1 C18orf21 RXFP1 PPP6R3 MECOM HSPA14 WNT5A NECAP1 GIPC1 TRPV3 RTL8B
COL4A1 EZR RNF227 TMEM59L CCL27 DOK4 MAP2 MARCHF8 AJAP1 PHF12 SLC29A2 UBE2J2 INTS6L SLC38A1 LYRM1 NECAB3 RPL10A CAMK2A ULK3 GADL1 DDI2 ABCA10 FAM3C IL10RB CDKL3
PPARD BUD31 HM13 PCDHGC3 CNOT8 CENPO STAT3 AVL9 NEUROD4 TENT2 MPP1 SERBP1 ADARB1 TCF24 TP53 EGFL7 MGA HVCN1 DKK2 ZNF35 CLK1 APOBEC3C PAXBP1 ATXN2L ZBTB17
PITPNC1 PADI1 HERC4 DLEU1 SUPT20H HIPK3 KIRREL1 PNPLA3 ZMYM4 RNF6 LOC100505841 KLF7 DYRK4 ZNF24 SYT16 ZBTB20 EIF2D VWC2L CLEC1A C4orf54 LRSAM1 EID1 SNRPA ZIC1 HS6ST1
PCDH1 ECHDC2 ALG5 SERPINB1 PLK3 PHACTR1 ATP5MC2 PPP1R3B DENND5A SETD5 EPHX4 SLC5A6 PRKAG2 CFAP298 MVB12A ELOVL1 ARHGEF4 ADAM22 SNU13 CREB1 TSGA10 RAB20 EEFSEC ACAP3 APAF1
MOV10 DCAF13 USP6NL MRPS18C NSA2 ENGASE SCN8A AKR1D1 IER2 NPY TDG DNM1L CYFIP2 TNK2 FLAD1 PRICKLE1 C2orf15 SLC51B ICE1 NIPSNAP1 ROBO4 IGLV3-22 AP3B2 NEK6 SEPTIN4
STAG1 PLPPR1 TECPR2 DNAJB5 MRPL27 CELF2 MCM8 ANXA9 DGLUCY CEP20 SPCS3 MTHFD1L PLS3 VPS33A SH3PXD2B PCDHAC2 RAB39B SLC7A6OS HBD ABR AP3B1 AMBRA1 AGMAT STPG1 NME7
USP54 CCDC163 NAA60 C1orf216 NRDC INMT MMP28 FADS3 VANGL1 KBTBD2 CCNDBP1 STPG2 ANO6 LAMB1 SLC2A13 ROMO1 NUP93 TMEM163 IARS2 LMBRD2 DBP TMCO1 MDS2 TSEN34 CLDN12
WDR55 PACS2 FCRL6 HNRNPAB MAP3K15 CENPQ NRP1 PRR16 EIF3J TRNT1 RNF123 XIRP2 FUNDC1 SLU7 ATP2B2 LDHD COCH TRMU ZNF30 CAMKMT RPS10-NUDT3 CEP41 FAHD1 LRRN4 PRDX4
ATF3 MED6 SNX17 NANOS3 TMPRSS15 IREB2 RAD23B SPOCK1 PLEKHB1 UBL4A NR4A3 PON2 CBX8 MEOX1 FIZ1 IQGAP3 PDIA3 HPRT1 PPP1R8 GSTM4 SYNCRIP LNX2 CYP26A1 MTMR9 EIF4E3
TMEM121B PRKRIP1 CCKBR WDR20 PPIL2 SPATA4 POU2F3 HBQ1 PLCD4 RCOR3 ZFTRAF1 KMT2B CNTNAP2 WHR1 JUN COX5A RPS18 ARL2-SNX15 KIRREL3 RAMP1 CATSPERD MEPCE PRPS1 JAML RNF5
ZNF891 PLEKHM3 NCOA2 FAM221A TSPAN3 GABPB2 SOD1 CNTNAP5 EIF4A1 TNRC6B CCDC85A TRIL FER CNOT9 SPIN2A KCNT2 SSH1 RCC1 OVOL2 TFAP2A DUSP6 NCOA4 ENKUR INTS1 CYP27C1
THBS3 FRA10AC1 ITGA10 NOXA1 ANKRD53 TPK1 DLX5 TRAJ47 AGAP3 CRYBA2 LSM14B NNT JPH3 MISO1 MZB1 ZNF785 EBF1 PDZD8 DHTKD1 MEF2B DENND2A EHMT1 TLR3 GNAI2 KDM1B
INO80E CCZ1B MAFA OSBPL5 RASL11A SERTAD1 GIPR MRPL40 FBXO3 GINS4 PPP1R14B ANO3 DSTYK ALKBH2 ACOX1 NEDD4L GNAS TMEM72 DDX60L DUSP12 KATNAL2 IKZF3 DNAI7 PSMD9 GCLM
YBX3 ABCG2 TRPM8 SLC38A2 IGSF3 SHB IL31RA TTLL9 SLC2A3 PRUNE1 NRDE2 NDE1 CHEK1 ATOSB PAXX CAVIN1 ESCO1 TTC13 ZNF451 B3GALT2 RANBP1 IFIT3 MFSD1 ERGIC1 RBM12B
CPLANE2 CIRBP AP1S2 BICRA EDA RAMP2 KCTD14 MEAF6 NKX2-6 MEF2C DSP ALDH2 BLOC1S6 SNRNP27 RFXANK C7orf33 THAP6 C6orf132 SCAP NCOA5 RPS20 MAPK9 GSTO2 S100A10 EIF4E
NSD3 SLAIN2 ANPEP TBC1D4 DNAJB14 GPR19 DENND4C SWAP70 SMG8 GRIPAP1 SHLD2 GTF2E2 MUCL1 ATF4 ACSF2 IKZF4 TUBA1A PDPK1 DPP9 PSMD4 ZNF600 DAPK3 SHOX2 ZNF532 IL12RB2
ATP5PO NTN5 MT-ND5 LYPLA2 SLA MYT1L SPTB DUSP14 INVS RAD52 ECI2 MXRA8 AMD1 IWS1 ABCC1 KALRN BIRC6 RAB32 SYNPR ZNF281 PRKAA2 GNAQ EPHA7 EIF4A2 CPXM2
GTF2A1 NTAQ1 NEMP1 JSRP1 TNS4 IMPG1 SLC48A1 TMEM26 CNOT1 NDUFAF3 RTBDN MTUS1 CDCA3 RGS14 NINJ2 PCK2 NTAN1 ZNF763 RNF115 SSH3 B4GALT3 CACYBP RINT1 CFAP99 GTF2H5
ZCCHC7 IGFBP4 NR2E1 DDR2 EIF2A CALHM5 C1D CTDNEP1 C1QTNF6 ITGB4 LYPD6B TRBV20-1 COL9A1 ATP10A BCAR1 PRSS35 ASAP1 MMP26 TMEM255A EIF4EBP3 ST6GALNAC5 CHID1 KCNJ8 CUL4A SHISA5
FBXO4 PTPN18 KCNN4 DIPK1A MOBP WDR26 MCTS1 CLASP1 ARL3 SKIL C1orf105 ZNF101 DNAJB2 PER2 PRDM16 VIT SCAMP3 RPL27A LHX1 PRRC2C SLCO2A1 NCKIPSD DHX8 ZNF277 FAM13C
UQCRH SHROOM3 CFAP46 TMEM223 KLHL14 FBXL9P EMX2 RFX8 XKR9 DCAF17 NFS1 KRTAP4-9 DOC2A PFKFB4 COL22A1 SENP3 MAPKAP1 GALNT12 TMEM268 FYB2 SEPTIN10 S100A14 ANOS1 SYTL2 ABTB3
NEDD4 AGO4 GAN AARS2 SRSF5 TFEC CRY2 TEAD1 PRELID3A SYTL1 DNAAF11 EXT1 PMEL CSRP2 SELENOV MICB RNF39 ELP2 ZNF669 SPATA13 PIR NOL12 NR2C2 HSPBAP1 TSPAN14
ACBD4 PDGFC SLFN12 TRAM2 PFN1 FMC1 PCF11 ACER2 RMDN1 ZNF181 TPST2 TCF3 PPP6C TMEM128 PTPN14 TMEM127 CLN8 DLX1 PDCD2 KCNH2 ZBTB4 RHOH PRDM1 PRMT9 HOXD9
PPA2 MIEN1 LSG1 ACP1 NUMA1 DTL METTL25 TMEM131 FAM131A TUBA4A SNAP91 SPNS2 HIBCH GUF1 ZNF343 FOXO4 TIPIN PLAG1 TSSK6 EPN2 RPS21 PARL TMEM200B DOCK4 PIAS2
BAAT PLA2G4A EVA1C PARK7 SAR1A GABRD ZC2HC1A DNM2 SLC25A13 RAD18 DGKD PDZD7 CRKL SAMD5 ARHGAP26 PRR14 STARD8 RIPPLY3 SEH1L ZEB2 HAS3 RPL7L1 RTN3 GLRA1 PDLIM4
KLF11 CHRNA3 PKMYT1 FLNC CCDC27 UROS STX3 TMEM184A PPP1R36 MIR1915HG TBL2 QSER1 MCTP1 THSD4 PPM1G WIPF1 VCF1 HHAT ARF4 KIAA0319L KIF20A DHX37 NUP210 CENPM TF
CR2 MRPL21 DKK4 UTP11 PFKM NFX1 ARL6IP1 TCP11L2 GIPC2 TAF13 AEBP2 ACTMAP CDH8 COX10 SEC31A GOLGA2 PSCA NR0B1 CYP2B6 GEMIN7 RIMS1 USP9X HHIP NFASC RPS8
CHRNA7 ANKRD29 YJU2B H2AC11 SCAMP5 SRCAP TBC1D10B BNC2 ARPIN MICU1 DNAJC6 SLC17A3 SPTAN1 PDE2A MPLKIP SEC24B ZSCAN12 TRIO SAP30BP TRMT2A ZDHHC4 NR2C2AP IGF2R C22orf39 SRRT
DPP6 FAM218A UCN2 PRR3 LRRC8C TRAF2 PPIL6 FAAH MAT2B TPR ABHD14B PGAP2 HNRNPK ALG10 ARHGEF9 MPO TIGD7 ITGA7 ROGDI EIF4E1B FIGNL1 PTEN SCAMP1 GNRH2 SLC39A13
ZNF184 AOX1 C10orf67 TCP11 PCID2 IGFBP3 LTBP1 ZCWPW1 GRAMD2A VSTM2A WSCD1 KLHL28 TNNT1 BRD2 MOB3A FERMT1 UFL1 SLC6A8 ADI1 PDHA2 NAPA TNFRSF10C RPS6KA5 GSK3B PHYHD1
RNF166 ADD1 JUP EREG MYLIP CCDC92 CEBPD POFUT1 TRAJ27 DCSTAMP NDST4 NID2 ARHGEF38 ZNF618 NUP98 SLC20A2 GOLIM4 SLC16A1 CTIF PTGFRN PSMC3IP KCTD5 CSDE1 POLR3B AFDN
SLFN12L ZNF839 AZIN1 KIFAP3 CENPA B4GALT7 NUCLEOLIN BBIP1 CD2AP HPCAL1 MRPL19 SERPINE1 EEIG1 SRRD MTRES1 DDX17 PIWIL3 GPBAR1 ZNF555 SULF2 PYGM MKS1 FOXA1 HNRNPH3 TRBV30
MGAT1 OTUB1 CSTA ZNF613 RASGRF2 LGR4 STOX2 CHAF1A MMP11 VPS9D1 ABCC9 NDUFA8 HSF4 PPP2R5A RAB11FIP4 ANGPT1 NTN3 PAM MAP4K3 SFT2D2 MCF2L2 GRIN3A PDE3A PDLIM5 POLR2E
CCDC40 CDC37L1 CTF1 MIEF2 APC ZMIZ2 NEU3 CBFA2T2 NEFM RUSC1 NHSL3 SCARA3 DEPDC5 RAB11FIP1 SCIN PAFAH1B1 USP21 ZNF862 BFSP1 TMEM248 DUSP26 BCOR ABHD4 TMPRSS9 ALPK2
CDC42EP2 RFFL TRHDE RCSD1 WDR17 CYRIB ISG20L2 SATB2 RAD50 CADM1 WDR12 ST6GALNAC6 EIF2B3 GPC5 PIK3CB RAI14 NOVA1 SLC16A9 PARN PTGES3L BECN1 NFATC3 EMCN ZNF367 TRAPPC2L
ZNF253 DDB2 MED16 PTGS2 PIGP TMEM143 GATA6 CWC22 PABIR3 PTPA TLCD4-RWDD3 SUPT16H UQCC6 TRAPPC9 BLTP1 PPIH TM4SF18 CELF5 TGS1 CCDC8 FANCL ADD3 SMIM18 LRFN5 ASXL3
LMOD1 TIGD3 PEX3 HS6ST2 SETD6 PIGS ATG7 F5 TNNI2 FOSL1 ZNF710 TAX1BP1 CLIP1 CCDC124 WBP2 CXCL16 INF2 TMEM160 DUSP11 ZNF865 ATP8B3 AKAP10 NCBP2AS2 NIPAL1 ERG
MIR9-1HG DCHS2 CHCHD4 EPB41L5 CLCN2 ZNF614 DUSP19 CNOT10 TGM5 SYT14 GRAP2 LAMP5 DUSP3 TNIP2 ATP1A2 GTF2A2 PTCH2 SKOR1 MYBL1 PGAM1 FGL1 JMJD1C C1GALT1C1L PTPN6 SGK3
SH2D3A PAK1 CPEB3 ABCA5 ANXA11 PUSL1 DNM1 SERPINF1 KLKB1 ARRDC3 SLC18A2 COG6 STK4 PRSS12 MRPL4 UACA CTSC SKAP2 GPR108 SEC14L1 NRG3 DTX4 SLC7A2 LDHC ARRDC2
TMEM100 MYO19 BCL9L DPH7 ATP6AP1L ACBD6 AK4 PGGT1B NT5DC1 TUBGCP3 ATP8B1 CTXND1 ARHGEF17 CYB5D2 ACTL6B LOXL4 FAM131B ELOVL6 ADAMTS12 PROP1 RPS27L PPP1R2 NDUFB1 LMAN2L RFX4
CCDC141 IL1RAPL1 GSDME CTTNBP2NL ANKRD44 GRB10 MYL9 NIPAL4 SLC35E4 MTCL1 TOR1A ABHD8 SCGB1D2 PLLP GYS1 PWWP3A MTIF3 KLHL22 RELT FBXO31 FAM114A2 C11orf65 MIOS GLI1 IKZF5
ADAP1 SASH1 USP10 KRTAP13-4 ELAPOR1 TCF4 ZNF514 ZNF780A TBC1D5 COQ10B BZW2 FAR1 VPS25 NR6A1 VIP WNT16 P3H2 SCLY DDIT3 PTOV1 RTN2 SLC22A4 ZNF799 PSMG4 NGEF
CDK4 SNRPD1 AVPI1 FRMPD1 INSYN2B MTPN CEP135 GPRASP1 ZC3H18 HTD2 KCNT1 PIGC TMEM106A SDCCAG8 PES1 FSCN3 LGI3 RERGL LSAMP CHST8 KCNS3 ARF5 FTH1 MITD1 ELF2
IFITM5 EEF1A1 ZNF521 UBE3C ABI3 EP300 ADGRG1 MRPL33 C1orf116 NPC1 TJAP1 ARHGEF19 NSG1 KCTD10 RAB7B CARM1 TMEM68 CYB5R1 PPP2R5C GRB7 NRCAM INPPL1 KLHL25 WSCD2 PGBD3
SOX7 IGLV3-21 GPS2 ZFP91 TMEM170A SPACA9 NMBR FADS1 CNOT2 SLCO1C1 B4GALT6 PENK MVB12B HTR1E FHAD1 PRMT8 SLC16A8 KIAA1191 GTPBP2 POU3F1 GDPD2 TYMS STAT5B MARCHF9 SMARCD3
RSPH4A SLC16A7 SIX6 LBX2 CYP2C8 CCDC14 RBIS HAVCR1 FBXO22 FBXO48 LRP5L SLC39A14 RAD54L TBX4 SLC40A1 SRSF7 DMD FOXF1 TRRAP SHC1 SPATA31J1 LFNG IGDCC3 NPPB MT-ND3
NUDT11 CARD16 RPS10 CCDC171 BEND3 CLDN10 ICE2 NFKBIB PTGIS STEAP4 FGFR2 KDSR EPSTI1 KRT8 AHI1 KLHL21 ATP1A4 MLXIPL SCOC PPFIA4 TMEM17 ARID1A PCGF6 MMACHC CNNM4
NAV2 HMMR PAFAH1B3 RRAGC ZNF440 VPS45 NTMT2 DTWD2 ABTB1 FAF2 ZNF423 MYOD1 GNAL RPS19 SORBS1 FAM193B DAPK2 MARCHF5 TRIM52 GK NVL RTP5 ABL2 UNC13C PRRT4
IL7R EVI5 OSGIN2 FBXW9 HAX1 TGFA PRDM8 SH2D7 LCP2 ZNF443 EFNA5 BBC3 VAMP8 FEV MUTYH MED7 CRISPLD1 LRRC1 DKKL1 ANO4 MSANTD4 ZNF569 SSBP2 AHCYL1 ARHGAP32
TPBG FERMT2 SYNE4 RNF2 SPECC1L SLC12A6 RNF214 BST2 CXCL1 IQANK1 IQCB1 RPL10L GULP1 CREG2 SCO2 FAM76B CLTRN GSS KMO ANKRD2 LHX9 SUB1 FAH INSRR PINK1
CLK3 DPPA2 ZDHHC13 NARF BMPR1B C1orf35 MAP3K1 NDRG1 BTG4 CYP4V2 UNC93A HAPLN1 MCUR1 LRRC7 PPFIA3 PSMC2 AFAP1L1 RBM28 SLAIN1 ITM2C TGM6 TMT1B ESPN CCDC110 MRPL20
AAAS LHX2 TMBIM6 DZIP3 ANXA3 RGS9BP CHTOP TXK WNT10A MSANTD3 DLG5 MAD2L2 RAB17 CCAR2 TNFRSF21 MMP9 PRRT1B WDR19 VPS13B LIMS1 H2BC15 PFDN2 GRM3 SH3BP5L ZNF580
INPP4A RTEL1-TNFRSF6B EMB PRICKLE2 ENHO TEX10 NPLOC4 RHOJ TEX26 BCAT1 CNMD NOD1 KCNE3 ARIH2 KRT17 TMEFF1 NKIRAS1 B4GALT4 LZTS1 ZSCAN1 SRSF3 CACNB3 MAPKAPK2 MYO1D CHD3
MECP2 PURA TRAPPC10 ARHGEF25 SLC2A4RG METTL17 ELFN2 SH2D3C LIN52 FRMD4A ROM1 E2F7 DDX10 SST BLTP3B CPNE4 AASDHPPT MPP4 PPM1J ASPSCR1 MADCAM1 PRPSAP1 HTR2C CDH2 APIP
DAO P4HA2 TRAV8-3 UBXN2B HAUS3 MEX3A CCK CCDC30 PCSK1 GPHA2 SSPN ZFYVE27 ZNF474 EHBP1L1 MAP1S CHKA UBE2D3 ACP3 PTMA SNRPC YPEL4 DSC3 EP400P1 BPTF NFATC1
MARCHF4 CPVL PTK2 STMN1 ARL2 CDKN2C DGKB AIFM3 FAM20A AMPD3 FAM162B ASB6 SLIT3 FUT1 C2CD2 DNAJC28 DDX5 C6orf118 MATCAP2 ASTN2 CIROZ MYL12A DRD3 DCLRE1C PAG1
BCL2L13 BANF2 ACO1 PLPBP SLC66A2 TFIP11 SERTAD4 AMDHD2 ZFC3H1 RNF32 IKBKG MYO18B PIGN CACNA2D3 ZCCHC9 ACSS3 GAL3ST1 NEURL2 SPARC SGTB PLEKHA2 TMBIM4 GLRA3 TLE5 IMMP2L
SH3BGRL3 MAMSTR RNF13 SHISA3 TBC1D13 FAM53C HMGB2 C6orf52 PRXL2A ZNF219 NTRK2 TTC9 CACNG2 CLK2 UBE2Q1 SLC9B1 LAYN KASH5 ABCA12 QDPR INIP MYL2 PRR35 RAPGEF5 ZMAT3
ZNF709 FER1L5 TNS3 MYC MSI2 RAB3D ARFGEF3 RAD51D IL12A KCNJ11 NBN LARGE1 SLFNL1 FBLN7 RPS6KA4 DRG2 LIMS2 DUSP16 C1QTNF2 ZNF408 LIPT1 AKAP13 BCL6 FOXI2 PPP4R4
KIF17 CDH20 ZNF608 SH3BGRL2 DYRK3 HACD3 SYT9 AHCYL2 SVEP1 SAPCD1 ZNF280A TMEM25 TMEM35B CLCN5 SNORC STEAP2 FZR1 TOP2A GALNT10 ELL2 ZNF664 PPP1R21 ISOC2 CASP3 IL6
RASD1 DGKI LHFPL3 TP53INP1 PDXDC1 MPDZ ADSS1 SLC2A11 TECTA MARCHF1 MYO6 AAK1 BRINP2 BHLHE23 BAHD1 PPP1R14A C8G ZNF146 DRG1 TSPAN1 HPGD ADCY8 YAF2 ITPR1 VKORC1L1
M6PR HDGF EML5 PLEKHG1 ATP6V0A1 C2CD4A ADTRP SNTG1 IL10RA MATN4 BIN2 HNRNPUL1 ARIH1 SLC26A3 MYOM1 ARHGEF16 SOD2 TMCC2 STON1 H2BC13 ZNF438 MYO5A ABCB9 ITGB7 BEST3
VPS13D UQCC1 RPL30 NDRG2 TLX2 FBXO24 NAA40 TBC1D22B BNIP1 MRPS14 AP1M1 CEP350 PDCD10 RPL27 HIVEP3 RIPOR1 ADAMTS10 TGFBRAP1 RPL9 CDC73 ADCY3 PAQR4 ZKSCAN8 GHSR ALB
SPPL2B VLDLR COL6A3 SLC27A2 TP53TG5 IQCN WFDC2 IL20RA GNL2 SUSD1 CROCC IL40 MTFR2 CCDC142 TSPAN11 HNRNPUL2 PIAS1 TOMM7 MANEAL GLCE VAX2 PNMA1 ECHDC1 RAPGEFL1 NEUROG3
PTPRM SOCS5 MARCHF2 MCOLN1 GAL3ST4 SNRPE TGIF1 LOX GHRHR NT5DC3 CHD8 SRP54 RYR3 PDGFRB TMEM82 ADGRB3 CHMP7 CDC23 IPO5 PDS5B AMOTL2 VEGFC NEK2 IGKV6D-41 CDH23
AP2B1 TCERG1 NECAP2 KIF5C SEC11A MAP3K3 NR4A1 ZNF562 HMCN1 GRIA2 JRK ORMDL1 LRP4 MRPL10 TAF1B HEBP2 RNF135 C12orf57 TLE4 VIM TCAIM ASAH2B SPIN3 LARP1 ZNF579
IFI6 GGA1 TENM2 OAZ3 C7orf57 BICRAL SH3TC1 GSTK1 MKRN1 PYURF FBXO17 MMP2 SLC22A5 CAT IRX5 SUGCT ACTR3 TLK2 BTN2A2 NRP2 PTPN4 SLC35A2 SRSF1 ANKRD33 PRDX1
PSMD14 WFIKKN1 HECTD4 CAPN12 TMEM170B SPARCL1 MDM4 ZNF215 WDR7 SHISAL2B NYAP2 EGR1 HLX GPAM SMAD4 MAML3 SIGIRR NFKB1 AIFM1 PRPSAP2 MRPS34 DBNDD1 TIMP1 LTV1 CYP20A1
ARMC6 JMJD7 POM121C ATP6V1E2 SCAI SRRM3 SOWAHD LPAR6 EPB41 TLE2 NSUN4 SULT6B1 MATR3 SPAG6 CRACR2B ALDH1L1 GZMK NEUROG2 SNX11 RSPH3 PAK4 PCDH15 BRCA1 PCBP3 CD36
SEC13 EIF4E2 DRC8 IRX2-DT LHX4 PPME1 NAP1L4 MED29 SERPINB9 NTNG1 DECR1 NSUN7 SGIP1 SYNGAP1 NDP TRIP6 HNRNPUL2-BSCL2 GDPD4 TAF2 SMARCA2 PCLAF FOCAD BRIP1 CSF3 WRAP53
NPY2R ZCCHC8 PON1 SLC12A4 KCTD8 WNT7B IFT56 HPS3 ANKRD17 PRM3 VAT1L TFF3 TYW1 KRTAP2-4 NIPA1 LRFN2 PTGES2 TPH2 MON1A HSPB7 ASB2 GABRP SLC35A5 SRRM1 ACADL
TTC21B PRKD2 CLDN2 TRAK2 FBN3 UBE3B NECAB1 ARL1 MIDN ITGB3 STX17 CRYGC ADAMTS16 TRIQK AMPH XDH THBS2 ZNF697 RIT1 PDE7A PGAM5 RTF2 PNLIPRP1 ADGRL4 SLC25A18
CNTD1 ST3GAL5 WNT5B OSTC TOM1L2 UTP14A EXOSC3 THBS1 LAP3 BCL2L1 ST3GAL4 ZNF441 CITED2 MTNAP1 FECH HSD17B4 ZNF460 LAMB4 PCDH8 GFAP CHCHD6 ENDOG SOX6 WDR90 BCAP29
PCSK7 RAB31 ZNF84 OAF NADSYN1 C1QTNF9B NR3C2 ARK2C NECAB2 ZNF280B C4orf33 CAMK2B FAM78A WDR70 PARP16 WTIP CSNK1E CXCL3 NCBP1 KLHL5 NAIF1 GRSF1 ITLN2 PHGDH B3GNT5
ELMOD2 FIRRM GRAMD1C EIF2AK2 COL9A3 COL7A1 CLIP2 KLRF2 PEAR1 RPL38 PLCB3 VAV3 GALR3 FCSK ASIC1 CRBN PRNP RAB23 TAPT1 ZNF524 ENC1 USP18 POLR3H SLC24A1 CCDC140
C11orf98 CER1 CAPN13 PMS2 SPON1 SAMD4A MYO9A MYO5C MIB2 HENMT1 PLPP4 CCDC78 SLC16A6 ZNF19 C1orf54 VWA8 ACTR6 PIK3CD CFAP96 EFCAB14 YWHAQ ABAT GCSAML FERRY3 CCDC77
TMEM14B PLSCR4 SLC39A11 YME1L1 IGFBP5 ABHD14A-ACY1 KCNF1 GRP ASTN1 SLC43A1 IGLV8-61 CHST12 NBL1 CCNG1 UBR3 OSBPL8 GPR37L1 UFSP2 DCAF5 LIG4 GRWD1 SRPX2 CLN6 GCM2 CFAP298-TCP10L
LIMD2 ACAN GPR78 WDR76 FBXW10B PRR7 SMPD1 TSSK3 HMGA2 ABCD2 MRPS24 SRP19 ALDH8A1 SYT4 PLXDC2 CYP2C18 IPO8 XRCC1 FBXO11 ACVR2A SFI1 TASOR2 PLK1 ZIC3 CD68
RBM14 MED13 GRM5 LACTB POLE2 ZER1 ACOT9 DLD HMX3 KCNC1 CFAP70 LRRC69 BTNL2 GIMAP4 CZIB EPS8L2 CNBD2 ATG13 KCTD6 FOXP4 AP3D1 HK3 MIF SNX16 NGRN
DLL4 PSEN1 LARS2 VDAC1 ZCCHC12 NR5A2 SLC35D1 APOLD1 KIAA1143 SUMO2 PUS3 SMG9 KCNN1 CRHR2 KCNN3 FKBP9 EDN1 ANTXR2 SHISAL2A DDX18 KRABD5 KMT5A MLH3 GLB1 KIF20B
SAC3D1 GIT1 WEE1 ELP5 BRINP1 PDCD6 MUSTN1 DYRK1A ACADVL SMIM35 ABHD13 HTATIP2 TAS1R1 TRABD STXBP3 KEL LDB2 LIAT1 WDR43 CFAP77 REPS1 FADS2 C11orf96 SCFD1 NEFL
ARL6IP5 SERPING1 CCDC32 ARMH4 SMAD3 COBL ZDHHC9 TMEM258 ENPP1 SRSF10 KLHL12 COX15 CIMIP5 IL15 SEMA6B CCDC83 FAM199X QTMAN IMMT FOXRED2 RIOX1 EPHA6 SAPCD2 TEDC1 PLPP3
CD19 PPP3R1 FCHSD1 NUB1 MTBP SAMD10 CEMIP2 BMPR1A ODF2L GLB1L3 SEPTIN7 AP4M1 RTN1 BTBD8 SIAH1 SLC30A6 BANP NABP2 BTBD3 NKAIN4 ZCCHC24 GAREM1 RPL26L1 IFI16 TCIM
QTGAL ZSCAN22 HOOK3 DERL1 CTNS RRAS DAB2IP MGME1 ASIC2 ELAVL3 TMEM158 S1PR5 FSTL1 KLHL41 SMIM5 GAS6 DDX19A NUDCD3 POC1B-GALNT4 SYVN1 CDK9 KYAT1 PTPRJ GPSM3 SLCO4A1
ABHD3 IGSF1 PRAME ANP32A CCBE1 CHTF8 ARL4A SOCS4 AMER1 GPR148 NEU4 PTPDC1 TLNRD1 SEMA5A SFTA3 DNA2 MASTL CFAP221 COL4A6 ZSWIM3 KRT32 PPP4R3A WDR27 PER1 UBXN10
LPIN3 IBTK WIPF2 SOS1 LSM14A COG8 KCNAB1 ENO3 GRPEL2 KIAA0232 LRATD1 ARHGAP11B CDHR2 GBP5 CSTF3 GNB5 ATP9B HNRNPF SNTG2 STK3 MASP1 GATM RALY WWP1 TEX2
EPPK1 CAMTA2 HMGN1 NUDT22 COL16A1 METTL15 ALKBH7 KCNK2 SH3YL1 ZNF148 RAB11FIP5 SLC22A11 CYP11A1 FAR2 TXLNA BMP7 ZNF331 STX11 STAT2 CBLL1 LONRF3 PPFIBP2 PPID LIN37 AKT1
HTR5A CRMP1 LARGE2 CSNK1A1 AKNAD1 KY RNF170 CFD MAP3K11 TTC4 CARS2 ZNF292 CRCP PFDN4 SYT3 TMEM164 QRICH1 DNAH1 TSPOAP1 ZNG1F A2M GPX8 ENDOU SLC33A1 LMNTD1
IFT122 WASL SLC31A1 RGR HSD17B6 BBS1 RPP14 CCDC43 NDUFAB1 TRIM28 DNAH14 CLCN4 ZNF436 ARHGAP21 GAS7 APLP2 ZNF223 ZNF703 TRAC CRELD1 PRDM9 PHLDB1 ZDHHC6 PICALM NOX5
ARFGAP2 CAMSAP2 LRRC8B KIAA2013 RAP1B PRRT1 DENND1B PLEKHO1 RSRC1 NUDT9 JAM3 COPG1 SAMD12 ADK FRMD7 TTC23L MMEL1 LRR1 SLC25A19 UCP2 ZHX1 LINGO1 DENND6A FZD4 SEC14L5
CFAP20 AKAP3 ZNF791 STK11IP PEAK1 BRF1 UBE2E2 XRCC3 SH2B1 PPFIA1 PLPPR2 CCND2 TNS1 COA3 UBE2R2 ACAD10 MARK1 FEM1B RLIG1 PLEKHA5 CACNA1B GABBR2 SLC35F1 ZC3HAV1L CCL2
MTMR2 MSRB3 ZNF337 HTR1F TNFRSF25 APCDD1 CABYR NAP1L1 DIRAS1 PKM TRMT44 CR1 SLC4A8 HMBOX1 SLC1A6 PML ZNF320 PCGF3 TRAM1 CDKN2D NKAP KANSL3 MAF1 RBM17 DARS1
BCAT2 FNTB SLC33A2 SPRED1 GCSH CC2D1B DUSP9 ZBTB35 AGBL1 VPS50 LRP6 EME2 SLC4A2 SLC2A14 TNIK LRAT ECE1 PLEKHM1 PRPF40B FKRP NDUFS7 ADAMTS5 TRAV40 CFAP251 ESF1
DVL3 SMPD4 TMEM63A CNKSR1 CCDC69 TCF7L2 PLAC1 MFSD11 INPP5D KCNJ16 ENO4 AARS1 IGF2BP3 CLUL1 LOC402624 SIRAL1 FBXW4 CERS6 NPR3 SUPV3L1 VAC14 ARHGAP10 FGF1 PHACTR4 CASQ1
UBQLN4 OMA1 CREB3L4 DHX16 TMEM178A BRWD3 ASB16 IL4R DSCAM CLTC LMCD1 ZFHX3 KCTD16 ANKRD42 HECTD3 MAPK4 ODAD1 CRYBG1 SYNDIG1 AP3M2 PLCXD2 PDE6D EIF1B PINLYP SRGAP2
KLHDC8A CPAMD8 CCDC57 BAG1 BBS2 FANK1 TEKT3 NBEAL1 ALDH3B1 COL4A5 NSD2 PUF60 MTFR1L PRKCSH SLC25A26 FAM171B ZNF546 SFRP4 VIPAS39 DMTN AGPAT1 MTG1 IFTAP RSL24D1 PIGB
FAM20C MAN2A1 FNBP4 ABCA6 TSKU PDPN USH1G MFAP1 SIRT1 REEP2 NOB1 LAMTOR2 CIDEA MAP7 BAIAP2 C9orf43 OLIG2 C19orf48P ZSCAN29 TRGJP1 OGA HIP1 SLMAP MYEOV RNF213
CNTN6 CDK14 ZBTB9 CARD11 LUZP2 TMEM161B INPP1 CDH6 CRYGD AKAP9 PELP1 PRDM14 PLPP5 GABRB1 ZNF768 BTBD18 MLLT11 ABCA9 ENPP3 YPEL3 DEF6 PASK ERCC6 REV1 SPHK2
CLIC4 LSM5 STX1A LAMTOR1 JTB RUNX1 NR2F1 CPOX SAV1 SLC22A31 TMEM44 CACNB4 KITLG GDE1 DPH5 MCRS1 SRSF6 HLCS MARK4 MTCH2 GDF7 IFT172 NCALD TBC1D14 C1orf94
CYCS METTL5 CLDN19 FXYD6 BBS10 COG7 NMT1 ZBTB25 RHEB LNX1 SARS1 BORCS7 CHD1 CDKL5 SETDB2 CUEDC2 DTNA RPA1 C2CD4C NXN PPP1R42 RIN2 GTF2H4 CTNNBL1 RALGAPA2
HACD2 BBS12 SLC13A5 H2BC12 HSPA2 ZNF565 BEAN1 IGKV1OR2-108 MYT1 PHYHIP CORO1C ESPL1 DDX59 GPR176 BAG6 LYRM4 MIPOL1 TRPC6 P2RX5 FBXO16 RASSF4 HIP1R ENTPD4 KCNH3 SNRPA1
CLEC4C FBLN5 SKA3 SPC25 ACIN1 PTPN1 LMO3 PBDC1 NDUFB2 RBL2 DRC11 TBX21 AIMP2 CTXN3 MAP3K7 SEPTIN1 NOX4 TEK VIL1 PAWR CCPG1 INTS5 XPO5 LRP8 ZNF3
SLC25A12 ABHD5 TENM4 ZSCAN30 SEMA4A RADIL RIF1 PPWD1 DPAGT1 UBE2B SPINT1 TRAK1 CCDC172 C22orf15 SCRN2 FBXL5 ZNF487 SMC5 DBF4 HTR3A C1QTNF12 GSC2 ILF3 AHNAK PTK6
STK10 SLC35D3 TSLIG3B SLC35B1 MUC6 AKAP19 MLNR BBS4 ST6GALNAC3 ZFAND4 ARPP21 MCF2L RFTN1 BBS5 TMSB4X LRRC32 GPX1 XKR4 MYO1C STRADA PHF23 SCN7A TSPAN2 AXIN2 TFB1M
ABHD11 TUBB2A TRIM7 EGLN2 POLDIP2 FASN SCT PRCP URB1 CASC3 TRIM56 PRMT5 SNRNP35 HEPACAM DNMT1 BTBD17 IGKC NFIA YWHAE DAAM2 UTP23 ANKIB1 ANKRD10 SOCS3 CABP1
F11R KAT8 SPG11 ELF1 TOP3B FGFR1 HSF2BP CDX2 KLC2 ATN1 COQ10A AKIRIN2 PATZ1 PCDH10 SH3KBP1 CCT2 OPRM1 TPPP3 FBXL20 SORCS1 PCIF1 LSR FAM149B1 OTP HCRT
AGL NFATC4 SACK1H IFNK SPAG16 FAM50B KLC1 MECR ZMYND11 CYB5R2 SDS CAMK1D FSCN1 JPH1 SMTN FNBP1L SSC4D ZNF382 ITGB3BP TRIM29 ZBTB10 AEBP1 KCNJ2 F13A1 RERG
PAMR1 CNOT4 CTDSPL ANG CDKN1B C20orf141 GYPC ZFP36 UNC5C APOE MAST4 SYCP2 GPR160 PLXNC1 RFC4 FAM169A SRRM2 FAM47E PEAK3 TEN1 EFNA3 DENND5B H1-1 HELZ2 BDH1
FDXACB1 ADA2 RPL37 OCC1 CCDC102B ITFG1 MRM1 UXS1 TRBV5-1 MYDGF JUNB ATRNL1 CDC42 SERTM2 EHD1 SUN3 PBX2 CSNK2B RAB3IP FAM171A1 ACE2 PHKB AKAP5 RWDD1 ANKMY2
AQP4 NDUFS4 VMA12 GSTP1 EML1 CYP2R1 SELENOW PAFAH2 CBR4 IPO7 LAMC1 CNOT6L HBEGF GSR CMKLR1 H1-2 DDX21 LRRC70 FARP1 PGCKA1 SSH2 ATP13A5 ZBED10P ACOX2 FAM120B
DSTN FEZ1 NRG4 ARHGAP1 DPH1 SACK1G IQGAP2 CEP192 CPA4 BPNT1 RAB27B CDX1 NUTM1 GXYLT1 CCDC15 TIGD4 CHODL ING5 IQSEC1 SFRP2 FPGT STMN3 MYB ASXL1 OSBPL1A
GPATCH3 RBM45 BLM UBFD1 RFX2 ARID5B CAD TNIP3 SHQ1 DENND1C ZBTB41 NSUN6 RNF212B NLN C1QBP CRACD CNRIP1 TTK AASDH NIN DOCK5 CAB39L ZFP37 C17orf100 STAT1
ARHGEF10L CIAO3 AFTPH IRS2 CFTR PDZRN3 ROPN1L FUT9 YARS2 GPR150 PDS5A TJP2 PHF20 USP41P SETD7 ACSL4 GINS3 NLGN1 ZSCAN31 PLEKHA7 GFRA1 ZFP64 PTPRU GNL3 MUS81
PTPN2 MAGI2 LOXL1 TCF19 CIMAP1B ISOC1 MRPL53 SNX14 ZFPM2 PRR4 FOSB OPHN1 GLTPD2 PRKRA SLC29A1 BCAS2 PARVA EVA1A ZNF430 VSNL1 LNPK FDX2 GTF2B PTBP2 ITGB8
ELP6 SKP1 CD22 E2F6 ACTN1 TGFB1 GPCPD1 NT5E UBASH3B TGFB2 CD209 CDH22 BEND7 PCYOX1 NCR3LG1 NYNRIN RAB26 BUB3 CCDC51 MYO1B DDX3X TRAJ56 HOXA9 AURKAIP1 BLNK
PMS1 H3-3A CDK11A KLHDC4 FAF1 SLC26A1 CGRRF1 KCNN2 ZNF561 PPP5D1P EFCAB8 NUDT4B SLPI FUT2 BRAF MTMR12 LRWD1 OXLD1 MRPS31 MX1 CTNNA1 F11 ANO10 MAP4 ACSL1
G2E3 SBK2 MAB21L4 PRDM15 AKAP8 IMPA2 GMDS RASGRP4 C2CD4D CBX3 VANGL2 LIPA LLGL1 PACS1 EAPP CFAP45 ASH2L MLF2 LYPD1 TMEM91 RUMY1 LRRC28 POLR2H ABI1 COL8A1
CAMK4 SPEM1 SLC25A51 TBX15 TEAD4 APBA1 PCARE SCARB2 OPRK1 MT-ND1 CBX6 SPG21 CDHR5 ATXN1 MYNN PROM2 SENP5 CC2D2A PTBP1 DNAJC25-GNG10 FERD3L PREX2 TMC6 ANGPTL2 ARL6
NUP42 KCND2 EIF2AK3 FBXL7 EFNA1 RBM20 LY75 FZD7 HMCES VWF LMNB1 CNPY2 MAP2K7 FKBP15 RPL37A TBX10 PAH CACNA1D SEMA3E HDHD2 DACT3 DAB1 ARTN LCOR EPB41L1
LNPEP PKD2 TMEM117 EGFL8 ZNF75A HEBP1 MYL6B GGNBP2 KAT7 TLE3 SHF ZNRF1 GATA2 THY1 ARSK TMTC1 DISP2 OR2I1 SNAPC5 KCNIP3 THRAP3 ZNF644 ZNF581 PRR11 NFRKB
PDCD7 BAG3 TFG RAB33B SRRM4 COL27A1 ZSWIM6 GAREM2 TEX14 PAAT TMEM177 PRTG HIPK2 HNRNPA0 BRD3OS NCOA7 SERF2 OLIG1 HDHD5 YTHDF2 DCAKD ZSCAN25 MAP1B RAB28 OGDHL
SACK1D GMPPB THOP1 NUCB2 ATG12 NDUFA5 PITX1 SRM COMMD2
